Organism: Homo sapiens
Source: Harmonizome dataset GeneRIF Biological Term Annotations
Set type: biological term
Association: gene-biological term associations from literature-supported statements describing functions of genes
Measurement: association by literature curation

Genes (36):
- AMBP (alpha-1-microglobulin/bikunin precursor)
- HP (haptoglobin)
- PRMT1 (protein arginine methyltransferase 1)
- CXCR6 (C-X-C motif chemokine receptor 6)
- PRDX2 (peroxiredoxin 2)
- SOD3 (superoxide dismutase 3)
- H2AX (H2A.X variant histone)
- CDKN1B (cyclin dependent kinase inhibitor 1B)
- TYRO3 (TYRO3 protein tyrosine kinase)
- ACKR1 (atypical chemokine receptor 1 (Duffy blood group))
- AXL (AXL receptor tyrosine kinase)
- CCR1 (C-C motif chemokine receptor 1)
- MICA (MHC class I polypeptide-related sequence A)
- MSRB2 (methionine sulfoxide reductase B2)
- NOS2 (nitric oxide synthase 2)
- ENG (endoglin)
- TXN (thioredoxin)
- CASP3 (caspase 3)
- CXCL16 (C-X-C motif chemokine ligand 16)
- EPO (erythropoietin)
- PON1 (paraoxonase 1)
- MERTK (MER proto-oncogene, tyrosine kinase)
- CD163 (CD163 molecule)
- SOD1 (superoxide dismutase 1)
- STAB1 (stabilin 1)
- MSRB1 (methionine sulfoxide reductase B1)
- ARRB2 (arrestin beta 2)
- CTSD (cathepsin D)
- ENTPD1 (ectonucleoside triphosphate diphosphohydrolase 1)
- HIF1A (hypoxia inducible factor 1 subunit alpha)
- CCR9 (C-C motif chemokine receptor 9)
- ACKR2 (atypical chemokine receptor 2)
- CD36 (CD36 molecule (CD36 blood group))
- KLRK1 (killer cell lectin like receptor K1)
- PTGDS (prostaglandin D2 synthase)
- GLRX (glutaredoxin)

Gene set: scavenging
